# T24 URINARY TRACT

Organism: Homo sapiens
Source: Enrichr library Cancer Cell Line Encyclopedia
Set type: genes highly expressed in a cancer cell line relative to other lines
Resource: https://portals.broadinstitute.org/ccle/home

Genes (21):
SLC66A1LP SMR3B ELK3 TTBK2 WSCD1 PICSAR WNK4 DYNLT2 HOXD1 KIAA1549L NALCN CDH4 KRTAP4-9 CLDN11 LOC100192378 HRAS LOC401022 ESM1 RIMS1 LOC100506271 LOC100507165
